Organism: Homo sapiens
Source: CellMarker 2.0
Tissue: Brain
Condition: Brain cancer

Marker genes (5):
- HLA-DQA1 (major histocompatibility complex, class II, DQ alpha 1): review (PMID 33692572)
- CCR2 (C-C motif chemokine receptor 2): review (PMID 34539650)
- TGFβI: review (PMID 33692572)
- ITGA4 (integrin subunit alpha 4): review (PMID 33692572, 34539650)
- IL1RN (interleukin 1 receptor antagonist): reported as IL-1RN; review (PMID 33692572)

Cell type: Macrophage, Brain, Brain cancer
Cell Ontology: CL:0000235
Papers: Multifaceted microglia - key players in primary brain tumour heterogeneity. Nature reviews. Neurology 2021 (PMID 33692572) | TAMs in Brain Metastasis: Molecular Signatures in Mouse and Man. Frontiers in immunology 2021 (PMID 34539650)
